GO term: regulation of cellular response to stress
Species: Mus musculus
Database: Gene Ontology annotations
Description: Any process that modulates the frequency, rate or extent of a cellular response to stress. Cellular response to stress is a change in state or activity of a cell (in terms of movement, secretion, enzyme production, gene expression, etc.) as a result of a stimulus indicating the organism is under stress. The stress is usually, but not necessarily, exogenous (e.g. temperature, humidity, ionizing radiation).
Identifier: GO:0080135
Parent terms: is a regulation of cellular process; is a regulation of response to stress
Regulates: regulates cellular response to stress
Child terms with annotated genes: regulation of DNA repair (237); regulation of eIF2 alpha phosphorylation by heme (3); regulation of DNA damage response, signal transduction by p53 class mediator (38); regulation of eIF2 alpha phosphorylation by dsRNA (1); regulation of stress-activated protein kinase signaling cascade (42); regulation of neuron projection regeneration (45); regulation of cellular response to osmotic stress (12); negative regulation of GDF15-GFRAL signaling pathway (1); regulation of cellular response to heat (4); regulation of cellular response to hypoxia (27); regulation of cellular response to oxidative stress (34); regulation of intrinsic apoptotic signaling pathway in response to DNA damage (39); regulation of telomere maintenance in response to DNA damage (17); regulation of nitrosative stress-induced intrinsic apoptotic signaling pathway (2); regulation of response to endoplasmic reticulum stress (89); regulation of DNA damage checkpoint (22); regulation of SREBP signaling pathway (9)
Aspect: biological process
Further genes annotated only to more specific terms: 549
Evidence codes: IEA electronic annotation; IMP mutant phenotype; ISO sequence orthology; ISS sequence or structural similarity

Genes annotated directly (8):
- Coro2b (coronin, actin binding protein, 2B): acts upstream of or within, ISO (occurs in podocyte) PMID:29162887
- Crhbp (corticotropin releasing hormone binding protein): involved in, ISS; IEA; ISO
- Sncg (synuclein, gamma): involved in, ISO
- Dyrk3 (dual-specificity tyrosine phosphorylation regulated kinase 3): involved in, ISS; IEA; ISO
- Hapstr1 (HUWE1 associated protein modifying stress responses): involved in, ISS; IEA; ISO
- Slc38a2 (solute carrier family 38, member 2): involved in, IEA; ISO
- Adcy8 (adenylate cyclase 8): involved in, IMP PMID:12206999; IMP PMID:27234425
- Oprm1 (opioid receptor, mu 1): involved in, IEA; ISO

Genes annotated directly: involved in, IEA (6):
Nfe2l2, Pias4, Mif, Hyou1, Nfe2l1, Rtel1
